Organism: Saccharomyces cerevisiae S288C
Source: Saccharomyces Genome Database phenotype annotations

Genes whose perturbation gives this phenotype (1):
- DUR12 (bifunctional urea carboxylase/allophanate hydrolase): unspecified, classical genetics PMID:4604238

Phenotype: utilization of nitrogen source: absent (ureidoglycolic acid)
Parent terms: is a utilization of nitrogen source: absent
